Organism: Homo sapiens
Source: ChEA3, Enrichr query co-occurrence library
Content: the 300 genes that most often appear with the factor in gene lists submitted for enrichment analysis

Co-occurring genes (299):
RGS18, CDH19, CNTN5, TINAGL1, SLITRK2, EPHA6, KLHL4, CDH9, DPP10, CSMD3, CD200R1, BCHE, SERPINB8, CFAP47, AGTR1, S100G, NDST4, CDH18, LRP1B, CADPS2, DACH2, CXCL10, MGAT4C, BRINP3, CD36,
CPAMD8, HTR2C, FSCB, TRPM2, CHD6, SPAM1, ZIC3, LUZP4, PCDH15, TMCO5A, ADH7, AKR1D1, TRHDE, EPHA3, TENM2, CPA4, TYRP1, UBE2U, DLEC1, IMPG1, PMEL, MAPRE2, ANO3, ADGRL3, CNTN6,
DPYSL2, TECRL, PCDH20, CDH12, SORCS1, SEMA3E, PLA2G4A, RAG2, DMD, KCTD16, LGALS12, NRSN1, SLC8A1, PLD5, DDX11, UNC5D, MMP25, SLC6A14, ABCA12, SPAG17, LRRTM4, EFHC2, FMR1NB, CYLC1, KIF2B,
DGKB, NOL4, CBLN2, SPHKAP, LRRC4C, MECOM, ADGRL4, BRINP1, CNTNAP2, TENM1, FGFR1, PABPC5, LYZL1, MBL2, B3GALT2, MLF2, SPOCK3, AMOT, CHRM3, CAPSL, ROBO2, PTP4A3, ZBBX, NRG1, POU3F4,
LGALSL, KCNT2, LPAR1, PCDH7, IL13RA2, HDAC9, INHBA, CDH6, SLC38A4, NRXN1, ADGRF1, CYP2A6, ARHGAP15, ZSWIM2, BBOX1, SLITRK3, LINGO2, GC, CSMD1, CNTNAP4, TBX22, CCL2, SLITRK1, ADGRG7, VGLL3,
KHDRBS2, FSTL5, ETNPPL, ARAP2, NTM, IL1RAPL2, PCDH11X, GRIK5, TDO2, ABCA13, CDH10, DCC, SEMA6A, FMO4, PSMA7, SPATA16, EPHA7, SLIT2, GABRG1, MAF, UNC13C, AKR1B1, OTC, TEX11, CNKSR2,
ACTRT1, ROBO1, TMPRSS15, NCAM2, DSC2, CXCL8, SLCO4C1, ZEB2, MMP16, FUT9, EPHA5, ANKRD7, LRCH4, IL15, ABCC12, CTNNA3, KLHL1, CADM2, PAEP, ADGRB3, KCNH7, SCN7A, TMEM132C, GPAT3, PXDN,
HS3ST1, CXXC1, TAC1, NPAS3, OSER1, ADCY8, OTOGL, ARHGAP42, SCP2D1, NCOA3, PABPC4L, CCNA1, PTPRD, KLF4, CACNA1A, DTHD1, GRID2, SGCZ, TTC29, MYOM2, KCNU1, TRIML1, KLHL13, RPS6KA6, ADAM2,
KCNV1, EFHB, ST6GAL2, NCKAP5, HAO1, PEX5L, SEMA3D, LRRTM1, MSR1, PCDHB16, USP26, PHEX, POF1B, NAP1L3, CACNA2D3, SPEF2, TMEM217, USH2A, PDE1A, COL11A1, OLFM3, CXCL13, DNAH6, ATOH1, LUZP2,
CCDC83, ADAM12, TRDN, ADARB2, IRX1, SLITRK6, ZFPM2, ABI3BP, TEX35, CYP21A2, DKK2, CYLC2, DMTF1, HYDIN, SPATA19, MAGEB18, GUCY2F, NAV3, KCNH5, AGR3, GPC6, MAGEC2, DDX53, GBE1, ST8SIA4,
KCNQ5, PCDHGB4, HSFY2, FAT4, KCNMB3, CALB1, LHFPL3, RXFP2, CD69, GABRG3, SLC6A2, TPTE, ADAM29, CLSTN2, GRIA3, NKAIN2, PTPRR, ROS1, ADGRV1, HAPLN1, FAM135B, RBFOX1, ZPLD1, GALR1, SLCO6A1,
UGT2B4, NYAP2, PTPRN2, EQTN, DDR2, HECA, PAPPA, CNGB3, NKAIN3, ELAVL2, SULT1E1, ST8SIA1, ASZ1, EMP1, CAPZA3, AKAP4, MAGEB2, TENT5D, ARRDC3, SNTN, PTPN20, DNAH5, ENTHD1, SLC22A1

Transcription factor: CPXCR1 (CPX chromosome region candidate 1)
